Organism: Homo sapiens
Source: Harmonizome dataset COMPARTMENTS Text-mining Protein Localization Evidence Scores
Set type: cellular component
Association: protein-cellular component associations from automated text-mining of biomedical literature
Measurement: association by text-mining

Genes (13):
MYBPC2, MYBPC3, TTN, EMP3, MYBPH, FHL1, HDAC7, FHL2, USF2, FN1, MYBPC1, IBSP, HBE1

Gene set: c zone
A region of the A band in which myosin-binding protein C is located and that can be seen by electron microscopy. This is a functional zone that also includes myosin. (Gene Ontology, GO_0014705)
